Organism: Homo sapiens
Source: miEAA, GO Annotations indirect mature

microRNAs (97):
hsa-let-7a-2-3p, hsa-let-7a-5p, hsa-let-7d-5p, hsa-let-7g-3p, hsa-miR-101-3p, hsa-miR-106a-5p, hsa-miR-106b-5p, hsa-miR-1229-5p, hsa-miR-1238-3p, hsa-miR-1260b, hsa-miR-1276, hsa-miR-130a-3p, hsa-miR-144-3p, hsa-miR-15a-5p, hsa-miR-15b-5p, hsa-miR-16-5p, hsa-miR-17-5p, hsa-miR-183-5p, hsa-miR-186-3p, hsa-miR-190a-3p, hsa-miR-195-5p, hsa-miR-196a-5p, hsa-miR-197-5p, hsa-miR-20a-5p, hsa-miR-221-5p,
hsa-miR-222-3p, hsa-miR-224-3p, hsa-miR-297, hsa-miR-298, hsa-miR-302b-5p, hsa-miR-302d-5p, hsa-miR-3120-3p, hsa-miR-3132, hsa-miR-328-3p, hsa-miR-335-5p, hsa-miR-3606-5p, hsa-miR-3620-3p, hsa-miR-3646, hsa-miR-3662, hsa-miR-3672, hsa-miR-3688-3p, hsa-miR-3908, hsa-miR-3924, hsa-miR-423-3p, hsa-miR-424-3p, hsa-miR-424-5p, hsa-miR-4257, hsa-miR-4311, hsa-miR-4484, hsa-miR-4495,
hsa-miR-455-3p, hsa-miR-4698, hsa-miR-4709-3p, hsa-miR-4786-5p, hsa-miR-484, hsa-miR-490-5p, hsa-miR-497-5p, hsa-miR-5000-5p, hsa-miR-5008-5p, hsa-miR-500a-5p, hsa-miR-5011-5p, hsa-miR-5093, hsa-miR-520c-3p, hsa-miR-522-3p, hsa-miR-532-3p, hsa-miR-545-5p, hsa-miR-548a-3p, hsa-miR-548ad-3p, hsa-miR-548ar-3p, hsa-miR-548az-3p, hsa-miR-548e-3p, hsa-miR-548f-3p, hsa-miR-551b-5p, hsa-miR-5582-3p, hsa-miR-5584-5p,
hsa-miR-567, hsa-miR-5696, hsa-miR-5699-5p, hsa-miR-579-3p, hsa-miR-583, hsa-miR-6073, hsa-miR-6502-3p, hsa-miR-6504-3p, hsa-miR-664b-3p, hsa-miR-670-3p, hsa-miR-6769a-3p, hsa-miR-6780a-3p, hsa-miR-6838-5p, hsa-miR-6847-5p, hsa-miR-6864-3p, hsa-miR-6868-5p, hsa-miR-6881-3p, hsa-miR-7111-3p, hsa-miR-759, hsa-miR-8073, hsa-miR-874-5p, hsa-miR-944

microRNA set: modulation of excitatory postsynaptic potential (GO:0098815)
